hsa-miR-888-5p
Homo sapiens, DIANA-TarBase v9

Targets supported by HITS-CLIP (14):
KMT2A, GLRA2, EPHA5, FLRT2, ENSG00000285827, TUG1, SFPQ, NPTX1, DHX36, GRIN2B, DSCAM, PPP1R12B, SEMA4C, SAMD4B

Targets supported by HITS-CLIP, PAR-CLIP (1):
KPNA3

Targets supported by PAR-CLIP (8):
- GLO1 (glyoxalase I)
- MT-ND6 (mitochondrially encoded NADH dehydrogenase 6)
- KIF3A (kinesin family member 3A)
- ESCO1 (establishment of sister chromatid cohesion N-acetyltransferase 1)
- TBL1XR1 (TBL1X/Y related 1)
- DCTN4 (dynactin subunit 4)
- KIF3B (kinesin family member 3B)
- SENP6 (SUMO specific peptidase 6)
